Organism: Homo sapiens
Source: PTMsigDB
Category: kinase substrate sites from in vitro kinase-to-phosphosite screens

Substrates and sites (157):
- FASN: S265
- CARS1: S388
- CTPS1: S578; S587
- WDR44: S199
- KRT18: T404
- ARFGAP1: S174
- XRCC6: S6
- USP5: S785
- NOP2: S40
- LTA4H: S462
- FUS: S359; S366
- PRDX6: S186
- ATP5F1A: S52; S53; T64
- ILF3: S190
- HSPA9: S200
- HSP90AA1: S476; T495
- PABPC1: T379
- SET: S140; S141
- RPS2: S281; T285
- PTMA: T13
- NME1: S125
- EIF2S3: S16; T21
- SRRT: T668
- HNRNPF: S265; S107
- SFPQ: S283
- RPL5: T177
- ARHGDIA: S24
- DDX17: S596
- PKM: S77; T454; T95
- CIAO2B: S40
- ENO1 (enolase 1): S272
- CLINT1: T265
- RPL10A: S3
- RBM39: S311; S314
- EEF1D: S37; S70; T129; S37
- MCM6: S324
- RPS19 (ribosomal protein S19): S93
- DDX3X: S71
- CCT8: S361
- MCM2: S170
- UBA1: S980; S16
- RAC1: T161
- YIPF5: S45
- CKB: S128
- ALDOA: S17; S354; T119
- TFRC: S10; S19
- RACK1 (receptor for activated C kinase 1): S114
- H1-4 (H1.4 linker histone, cluster member): S55
- EIF4H: S14
- HSPB1: S176
- NACC1: S330
- CNPY2: S74
- HSF1: T367
- BID: S124
- RPLP2: S19
- ACACA: S1762; S1766
- SCAMP2: T109
- ANXA5: T200
- NAP1L4: S12
- TPI1: S97; S204; T205
- CYCS: S48
- EIF3C (eukaryotic translation initiation factor 3 subunit C): S754
- RPS28: S4
- NPM1: S43
- CNOT12: S1631
- TUBA3D: S287
- PEBP1: S54
- RCN1: S80; S158; T76
- KPNA2: T73
- TMSB10: S12
- MCM4: T859
- GPI: T250
- BCLAF1: S207
- RUVBL2: T5; T7
- TKT: S3; S439; T342
- ESYT1: S1086
- PCNA (proliferating cell nuclear antigen): S152
- ANP32A: S27
- GAPDH: S148; S151; T153; T154
- MDH2: S69; T73
- CCT2: T474; T246
- YTHDF2: S394
- EIF3J: S20
- PGK1: S87
- PDIA3 (protein disulfide isomerase family A member 3): S163
- PLIN3: S163
- SLC7A5 (solute carrier family 7 member 5): T45
- GIGYF2: S236
- RPL8: T143
- MSN: S536
- SRRM2: S1648
- CALU: S125
- PCBP1: T229
- SUB1: S104; S111
- HSPA8: S329; S85; S153
- SSB: S325
- CDC42: T161
- NUDCD2: S142
- PSMA1: T207
- TRAP1: S141
- MAPK1IP1L (mitogen-activated protein kinase 1 interacting protein 1 like): S6
- EIF5A (eukaryotic translation initiation factor 5A): S15; S23
- STIP1: S42
- RPS11: T6
- IMPDH2: S508
- AKT1S1: S81
- EPRS1: S880; T745
- MYH9: S1290; S1892
- SND1 (staphylococcal nuclease and tudor domain containing 1): S126
- LASP1: S194
- ANXA2: S134; S22; S26; T55
- RPSA: S75; S2
- CLTA (clathrin light chain A): S123; T127
- TWF1: S142
- CHAF1B (chromatin assembly factor 1 subunit B): S410
- GAPVD1: S740
- SHMT2: S396
- TUBB: T285; T290
- SPAG9: S190; S194
- NTMT1: S3
- ERH: S2; T11
- PDCD5 (programmed cell death 5): S51
- NUCB2: T335
- NUP98: S683; T687
- HYPK (huntingtin interacting protein K): S65
- LIMCH1: S48; S970
- ACTN4: S642; T615
- ACTB: S365
- ATIC: S449
- MYL6: T22
- HSP90AB1 (heat shock protein 90 alpha family class B member 1): S164; S445
- RRM1: S559
- RPL3: S265
- FLNA (filamin A): S2550
- VCP: S37
- CLTC: S886
- PRDX1: S126
- SYNCRIP: S159
- HSP90B1: S501
- Q5VTE0: S224; T226
- EXOSC9 (exosome component 9): S203
- BAG2 (BAG cochaperone 2): S31
- CTNNA1: S690; S668
- VBP1: S157
- SNRPC (small nuclear ribonucleoprotein polypeptide C): S19; T14
- YBX3: T158
- SUGT1: S248; T252
- YWHAB: S39
- FUBP1: S52
- TNPO1: S331
- KHSRP: S200
- PDIA6: S227
- RPL7A: S209
- VIM: T458
- SERPINH1: S149
- HSPD1: S247
- ANXA3: S21

Kinase: MAP3K9.MLK1 (mitogen-activated protein kinase kinase kinase 9)
